GO term: intracellular phosphate ion homeostasis
Species: Saccharomyces cerevisiae S288C
Database: Gene Ontology annotations
Description: A homeostatic process involved in the maintenance of a steady state level of phosphate ions within a cell.
Identifier: GO:0030643
Synonyms: cellular phosphate ion homeostasis; intracellular Pi homeostasis
Parent terms: is a phosphate ion homeostasis; is a intracellular chemical homeostasis
Aspect: biological process
Evidence codes: IBA biological aspect of ancestor; IEA electronic annotation; IMP mutant phenotype

Genes annotated directly (6):
- KCS1 (inositol polyphosphate kinase KCS1): acts upstream of or within, IMP PMID:15866881
- SYG1 (Syg1p): involved in, IBA
- VIP1 (inositol polyphosphate kinase VIP1): involved in, IMP PMID:17412959; IEA
- VTC2 (vacuolar transporter chaperone): involved in, IMP PMID:27080106
- VTC3 (vacuolar transporter chaperone): involved in, IMP PMID:27080106
- VTC5 (Vtc5p): involved in, IMP PMID:27587415
